Organism: Homo sapiens
Source: miEAA, NPInter mature

microRNAs (12):
- hsa-miR-7-2-3p
- hsa-miR-548d-3p
- hsa-miR-335-3p
- hsa-miR-96-3p
- hsa-miR-571
- hsa-miR-182-3p
- hsa-miR-497-3p
- hsa-miR-4291
- hsa-miR-1271-5p
- hsa-miR-9-3p
- hsa-miR-634
- hsa-miR-922

microRNA set: SNX30
